microRNA set: Wound Inflammation
Species: Homo sapiens
Database: miEAA, HMDD precursor

microRNAs (2):
hsa-mir-146a hsa-mir-21
